# DG(20:0/0:0/22:6n3)

Organism: Homo sapiens
Source: Harmonizome dataset HMDB Metabolites of Enzymes
Set type: metabolite
Association: protein-metabolite associations by manual literature curation
Measurement: association by literature curation

Genes (108):
- AGK (acylglycerol kinase)
- AKAP13 (A-kinase anchoring protein 13)
- ARAF (A-Raf proto-oncogene, serine/threonine kinase)
- ARHGAP29 (Rho GTPase activating protein 29)
- ARHGAP45 (Rho GTPase activating protein 45)
- ARHGEF2 (Rho/Rac guanine nucleotide exchange factor 2)
- ARHGEF28 (Rho guanine nucleotide exchange factor 28)
- AWAT1 (acyl-CoA wax alcohol acyltransferase 1)
- AWAT2 (acyl-CoA wax alcohol acyltransferase 2)
- BRAF (B-Raf proto-oncogene, serine/threonine kinase)
- CDC42BPA (CDC42 binding protein kinase alpha)
- CDC42BPB (CDC42 binding protein kinase beta)
- CDC42BPG (CDC42 binding protein kinase gamma)
- CDIPT (CDP-diacylglycerol--inositol 3-phosphatidyltransferase)
- CDS1 (CDP-diacylglycerol synthase 1)
- CDS2 (CDP-diacylglycerol synthase 2)
- CEL (carboxyl ester lipase)
- CHPT1 (choline phosphotransferase 1)
- CIT (citron rho-interacting serine/threonine kinase)
- DAGLA (diacylglycerol lipase alpha)
- DAGLB (diacylglycerol lipase beta)
- DEF8 (differentially expressed in FDCP 8 homolog)
- DGAT1 (diacylglycerol O-acyltransferase 1)
- DGAT2 (diacylglycerol O-acyltransferase 2)
- DGAT2L6 (diacylglycerol O-acyltransferase 2 like 6)
- DGKA (diacylglycerol kinase alpha)
- DGKB (diacylglycerol kinase beta)
- DGKD (diacylglycerol kinase delta)
- DGKE (diacylglycerol kinase epsilon)
- DGKG (diacylglycerol kinase gamma)
- DGKH (diacylglycerol kinase eta)
- DGKI (diacylglycerol kinase iota)
- DGKK (diacylglycerol kinase kappa)
- DGKQ (diacylglycerol kinase theta)
- GAL3ST1 (galactose-3-O-sulfotransferase 1)
- GMIP (GEM interacting protein)
- KSR1 (kinase suppressor of ras 1)
- KSR2 (kinase suppressor of ras 2)
- LIPC (lipase C, hepatic type)
- LIPE (lipase E, hormone sensitive type)
- LIPF (lipase F, gastric type)
- LIPG (lipase G, endothelial type)
- LPL (lipoprotein lipase)
- MOGAT1 (monoacylglycerol O-acyltransferase 1)
- MOGAT2 (monoacylglycerol O-acyltransferase 2)
- MOGAT3 (monoacylglycerol O-acyltransferase 3)
- MYO9B (myosin IXB)
- PCYT1A (phosphate cytidylyltransferase 1A, choline)
- PGS1 (phosphatidylglycerophosphate synthase 1)
- PITPNM1 (phosphatidylinositol transfer protein membrane associated 1)
- PLCB1 (phospholipase C beta 1)
- PLCB2 (phospholipase C beta 2)
- PLCB3 (phospholipase C beta 3)
- PLCB4 (phospholipase C beta 4)
- PLCD1 (phospholipase C delta 1)
- PLCD3 (phospholipase C delta 3)
- PLCD4 (phospholipase C delta 4)
- PLCE1 (phospholipase C epsilon 1)
- PLCG1 (phospholipase C gamma 1)
- PLCG2 (phospholipase C gamma 2)
- PLCH1 (phospholipase C eta 1)
- PLCH2 (phospholipase C eta 2)
- PLCZ1 (phospholipase C zeta 1)
- PLEKHM1 (pleckstrin homology and RUN domain containing M1)
- PLEKHM3 (pleckstrin homology domain containing M3)
- PLPP1 (phospholipid phosphatase 1)
- PLPP2 (phospholipid phosphatase 2)
- PLPP3 (phospholipid phosphatase 3)
- PNLIP (pancreatic lipase)
- PNLIPRP1 (pancreatic lipase related protein 1)
- PNLIPRP2 (pancreatic lipase related protein 2 (gene/pseudogene))
- PNLIPRP3 (pancreatic lipase related protein 3)
- PNPLA2 (patatin like domain 2, triacylglycerol lipase)
- PNPLA3 (patatin like domain 3, 1-acylglycerol-3-phosphate O-acyltransferase)
- PNPLA4 (patatin like domain 4, phospholipase and triacylglycerol lipase)
- PRKCA (protein kinase C alpha)
- PRKCB (protein kinase C beta)
- PRKCD (protein kinase C delta)
- PRKCE (protein kinase C epsilon)
- PRKCG (protein kinase C gamma)
- PRKCH (protein kinase C eta)
- PRKCI (protein kinase C iota)
- PRKCQ (protein kinase C theta)
- PRKCZ (protein kinase C zeta)
- PRKD1 (protein kinase D1)
- PRKD2 (protein kinase D2)
- PRKD3 (protein kinase D3)
- RAF1 (Raf-1 proto-oncogene, serine/threonine kinase)
- RAPGEF2 (Rap guanine nucleotide exchange factor 2)
- RASGRP1 (RAS guanyl releasing protein 1)
- RASGRP2 (RAS guanyl releasing protein 2)
- RASGRP4 (RAS guanyl releasing protein 4)
- RASSF1 (Ras association domain family member 1)
- ROCK1 (Rho associated coiled-coil containing protein kinase 1)
- ROCK2 (Rho associated coiled-coil containing protein kinase 2)
- SGMS1 (sphingomyelin synthase 1)
- SGMS2 (sphingomyelin synthase 2)
- SLC27A1 (solute carrier family 27 member 1)
- STAC3 (SH3 and cysteine rich domain 3)
- TNS2 (tensin 2)
- TRPC3 (transient receptor potential cation channel subfamily C member 3)
- TRPC6 (transient receptor potential cation channel subfamily C member 6)
- TRPC7 (transient receptor potential cation channel subfamily C member 7)
- UNC13A (unc-13 homolog A)
- UNC13B (unc-13 homolog B)
- UNC13C (unc-13 homolog C)
- VAV2 (vav guanine nucleotide exchange factor 2)
- VAV3 (vav guanine nucleotide exchange factor 3)

Link: http://www.hmdb.ca/metabolites/HMDB56086
